Relations of Homo sapiens ADAM20P1 in curated interaction databases, through Pathway Commons

ADAM20P1 interacts with VIRMA (BioGRID) [PMID 29507755].